Organism: Homo sapiens
Source: Harmonizome dataset GO Biological Process Annotations 2023
Set type: biological process
Association: gene-biological process associations from curated gene annotations
Measurement: association by literature curation

Genes (12):
AGTR2, ATP1A2, FKBP1B, GRK2, PDE4D, PIK3CG, PLN, RNLS, SPTBN4, SPX, SRI, ZC3H12A

Gene set: negative regulation of heart contraction
Any process that stops, prevents, or reduces the frequency, rate or extent of heart contraction. (Gene Ontology, GO_0045822)
Link: http://amigo.geneontology.org/amigo/term/GO_0045822
